Gene group: Unclassified sulfur oxidoreductases, nad(p) as acceptor (OXRSNAD-U)
Species: Drosophila melanogaster
Database: FlyBase gene groups
Identifier: FBgg0001702
Parent terms: subgroup of Sulfur oxidoreductases, nad(p) as acceptor (OXRSNAD)

Members (3):
- cl (clot)
- Dld
- CG3939 (uncharacterized protein)
